Relations of Homo sapiens ZSCAN20 in MSigDB transcription factor motif sets, through Pathway Commons

ZSCAN20 has its expression controlled by ATF2; ELK1; GABPA; GABPB2; IRF1; MEF2A; OR5I1; POU2F1; POU3F2; SMAD1; STAT1; VDR.